# Rapgef1

Organism: Mus musculus
Source: miEAA, NPInter mature

microRNAs (15):
- mmu-miR-141-3p
- mmu-miR-15a-3p
- mmu-miR-15b-3p
- mmu-miR-16-1-3p
- mmu-miR-1907
- mmu-miR-195a-5p
- mmu-miR-1970
- mmu-miR-200a-3p
- mmu-miR-298-5p
- mmu-miR-322-3p
- mmu-miR-370-3p
- mmu-miR-497a-5p
- mmu-miR-709
- mmu-miR-873a-5p
- mmu-miR-93-3p
